# NAD+ nucleosidase activity, cyclic ADP-ribose generating

Organism: Dictyostelium discoideum
Source: Gene Ontology annotations
Aspect: molecular function
Evidence codes: IEA electronic annotation

Catalysis of the reaction: NAD+ + H2O = ADP-D-ribose + nicotinamide + H+, in a two step reaction: first an ADP-ribosyl cyclase reaction to synthesise cyclic ADP-ribose, followed by a cyclic ADP-ribose hydrolase reaction to generate (linear) ADP-ribose.

Genes annotated directly (1):
- tirA (Toll-Interleukin receptor domain-containing protein): enables, IEA

Identifier: GO:0061809
Synonyms: ADP-ribosyl cyclase/cyclic ADP-ribose hydrolase
Parent terms: is a hydrolase activity, hydrolyzing N-glycosyl compounds
